TUBA3C (Homo sapiens): relations recorded in curated interaction databases

TUBA3C interacts with ABT1 (BioGRID) [PMID 33961781]; ADARB1 (BioGRID) [PMID 32433965]; ANAPC4 (BioGRID) [PMID 29549242]; AP4B1 (BioGRID) [PMID 33961781]; APBA1 (BioGRID) [PMID 33961781]; ARHGAP36 (IntAct/BioGRID) [PMID 28514442, 33961781]; ARL4D (IntAct/BioGRID) [PMID 28514442, 33961781]; ARPC4 (IntAct/BioGRID) [PMID 24981860]; ARRB1 (IntAct/BioGRID) [PMID 17620599]; ARRB2 (IntAct/BioGRID) [PMID 17620599]; ATP6V0D1 (IntAct/BioGRID) [PMID 28514442, 33961781]; BACE2 (BioGRID) [PMID 33961781]; BCHE (IntAct/BioGRID) [PMID 28514442, 33961781]; BCL2L14 (IntAct) [PMID 30833792]; BCL6B (BioGRID) [PMID 33961781]; BSG (BioGRID) [PMID 28117675]; C5orf24 (BioGRID) [PMID 33961781]; CCT2 (IntAct/BioGRID) [PMID 28514442]; CCT3 (IntAct/BioGRID) [PMID 26186194, 28514442, 33961781]; CD74 (IntAct) [PMID 30833792]; CD81 (BioGRID) [PMID 23463506]; CEP70 (BioGRID) [PMID 23443559]; CFAP77 (IntAct/BioGRID) [PMID 26186194, 28514442, 33961781]; CHRM3 (IntAct/BioGRID) [PMID 28514442, 33961781]; CHTOP (BioGRID) [PMID 33961781].
TUBA3C interacts with CHUK (IntAct) [PMID 14743216]; CLIP1 (IntAct/DIP) [PMID 17563362]; CPNE9 (BioGRID) [PMID 33961781]; CST7 (IntAct/BioGRID) [PMID 28514442, 33961781]; CUL3 (BioGRID) [PMID 21145461]; DCAF12 (IntAct/BioGRID) [PMID 28514442, 33961781]; DCTN1 (IntAct/DIP) [PMID 17563362]; DYNLL1 (HPRD) [PMID 14760703]; DYNLT1 (BioGRID) [PMID 21988832]; DYRK2 (BioGRID) [PMID 19287380]; ELAVL1 (BioGRID) [PMID 19322201]; EP400P1 (BioGRID) [PMID 33961781]; ESR2 (IntAct/BioGRID) [PMID 21951318]; FAF2 (BioGRID) [PMID 33961781]; FAM13C (IntAct/BioGRID) [PMID 26186194, 28514442]; FBL (BioGRID) [PMID 14583623]; FEZ1 (IntAct/BioGRID) [PMID 28514442, 33961781]; FYN (BioGRID/HPRD) [PMID 11826099]; G3BP1 (BioGRID) [PMID 26777405]; GARIN2 (IntAct/BioGRID) [PMID 28514442, 33961781]; GJA8 (BioGRID) [PMID 33961781]; GLO1 (BioGRID) [PMID 33961781]; GPN2 (IntAct/BioGRID) [PMID 26186194, 28514442, 33961781]; GPR182 (BioGRID) [PMID 33961781]; GRAMD2A (BioGRID) [PMID 33961781].
TUBA3C interacts with GRM7 (HPRD) [PMID 11953448]; H4C1 (IntAct/BioGRID) [PMID 28514442]; H4C11 (IntAct/BioGRID) [PMID 28514442]; H4C12 (IntAct/BioGRID) [PMID 28514442]; H4C13 (IntAct/BioGRID) [PMID 28514442]; H4C14 (IntAct/BioGRID) [PMID 28514442]; H4C15 (IntAct/BioGRID) [PMID 28514442]; H4C16 (IntAct/BioGRID) [PMID 28514442]; H4C2 (IntAct/BioGRID) [PMID 28514442]; H4C3 (IntAct/BioGRID) [PMID 28514442]; H4C4 (IntAct/BioGRID) [PMID 28514442]; H4C5 (IntAct/BioGRID) [PMID 28514442]; H4C6 (IntAct/BioGRID) [PMID 28514442]; H4C8 (IntAct/BioGRID) [PMID 28514442]; H4C9 (IntAct/BioGRID) [PMID 28514442]; HJURP (IntAct/BioGRID) [PMID 26186194, 28514442, 33961781]; HMGB1 (IntAct/BioGRID) [PMID 28514442, 33961781]; HSFY1 (IntAct/BioGRID) [PMID 28514442, 33961781]; HSFY2 (IntAct/BioGRID) [PMID 28514442, 33961781]; IFNE (BioGRID) [PMID 33961781]; IKBKB (IntAct) [PMID 14743216]; IKBKE (IntAct) [PMID 14743216]; IKBKG (IntAct) [PMID 14743216]; KAAG1 (BioGRID) [PMID 33961781]; KATNA1 (IntAct) [PMID 26929214].
TUBA3C interacts with KATNAL1 (IntAct) [PMID 26929214]; KATNAL2 (IntAct) [PMID 26929214]; KATNB1 (IntAct) [PMID 26929214]; KATNBL1 (IntAct) [PMID 26929214]; KLHL9 (BioGRID) [PMID 33961781]; KLRD1 (BioGRID) [PMID 33961781]; KRT39 (BioGRID) [PMID 33961781]; LAMTOR3 (BioGRID) [PMID 33961781]; LGALS7 (IntAct/BioGRID) [PMID 28514442, 33961781]; LGALS7B (IntAct/BioGRID) [PMID 28514442, 33961781]; LRRCC1 (IntAct/BioGRID) [PMID 28514442, 33961781]; MAP1LC3A (IntAct) [PMID 20562859]; MAP3K1 (IntAct) [PMID 14743216]; MAP3K14 (IntAct) [PMID 14743216]; MAP3K3 (IntAct) [PMID 14743216]; MAP3K7 (IntAct) [PMID 14743216]; MAP3K8 (IntAct) [PMID 14743216]; MCM2 (BioGRID) [PMID 25963833]; MFSD4B (IntAct/BioGRID) [PMID 26186194, 28514442, 33961781]; MTM1 (IntAct/BioGRID) [PMID 28514442, 33961781]; MYC (HPRD) [PMID 7651436]; MYO5C (BioGRID) [PMID 33961781]; NAV3 (BioGRID) [PMID 33961781]; NBEAL2 (IntAct) [PMID 29187380]; NEK4 (IntAct/BioGRID) [PMID 25798074, 27173435].
TUBA3C interacts with NFKB2 (IntAct) [PMID 14743216]; NFKBIA (IntAct) [PMID 14743216]; NFKBIB (IntAct) [PMID 14743216]; NFKBIE (IntAct) [PMID 14743216]; NLRP7 (BioGRID) [PMID 33838681]; NMI (IntAct/BioGRID/HPRD) [PMID 16189514]; OLFM1 (IntAct/BioGRID) [PMID 26186194, 28514442, 33961781]; P2RY8 (IntAct/BioGRID) [PMID 26186194, 28514442, 33961781]; PAK1 (IntAct/BioGRID) [PMID 31980649]; PFDN5 (HPRD) [PMID 11535601]; PFN3 (BioGRID) [PMID 33961781]; PLA2G7 (BioGRID) [PMID 33961781]; PLCG2 (BioGRID) [PMID 33961781]; PLD2 (BioGRID) [PMID 35007762]; PLD6 (BioGRID) [PMID 35007762]; PML (IntAct/BioGRID) [PMID 28514442, 33961781, 34795231]; PPP4C (BioGRID) [PMID 19156129]; PPP4R3A (BioGRID) [PMID 33961781]; PTEN (BioGRID) [PMID 21532586]; PTPN9 (BioGRID) [PMID 27432908]; PXN (HPRD) [PMID 10840040]; RBM17 (BioGRID) [PMID 33961781]; REL (IntAct) [PMID 14743216]; RELA (IntAct) [PMID 14743216]; RELB (IntAct) [PMID 14743216].
TUBA3C interacts with RETREG3 (IntAct/BioGRID) [PMID 26186194, 28514442, 33961781]; RIPK1 (IntAct) [PMID 14743216]; RIPK2 (IntAct) [PMID 14743216]; RIPK3 (IntAct) [PMID 14743216]; RLN2 (BioGRID) [PMID 33961781]; ROGDI (IntAct/BioGRID) [PMID 26186194, 28514442, 33961781]; SH2D4A (IntAct/BioGRID) [PMID 26186194, 28514442, 33961781]; SIAH1 (HPRD) [PMID 11146551]; SKA3 (BioGRID) [PMID 33961781]; SLC15A3 (IntAct) [PMID 30833792]; SLC5A2 (BioGRID) [PMID 33961781]; SOCS1 (IntAct) [PMID 19327355]; SPAG5 (IntAct/BioGRID) [PMID 27173435]; SRSF11 (BioGRID) [PMID 33961781]; SSBP1 (BioGRID) [PMID 19759019]; STK4 (IntAct) [PMID 23386615]; STXBP3 (IntAct/BioGRID) [PMID 28514442, 33961781]; STYX (BioGRID) [PMID 33961781]; TAB1 (IntAct) [PMID 14743216]; TAB2 (IntAct) [PMID 14743216]; TANK (IntAct) [PMID 14743216]; TBK1 (IntAct) [PMID 14743216]; TCP11L2 (IntAct/BioGRID) [PMID 26186194, 28514442, 33961781]; TFCP2 (BioGRID) [PMID 31501420]; TNFRSF1A (IntAct) [PMID 14743216].
TUBA3C interacts with TNFRSF1B (IntAct) [PMID 14743216]; TPT1 (IntAct) [PMID 27607350]; TRADD (IntAct) [PMID 14743216]; TRAF1 (IntAct) [PMID 14743216]; TRAF2 (IntAct) [PMID 14743216]; TRAF6 (IntAct) [PMID 14743216]; TRIM67 (BioGRID) [PMID 36215168]; TSGA10 (BioGRID) [PMID 20797700]; TTC5 (IntAct/BioGRID) [PMID 26186194, 28514442, 33961781]; TUBA1A (IntAct/BioGRID) [PMID 26186194, 28514442, 29568061, 33961781]; TUBA1C (BioGRID) [PMID 26186194, 33961781]; TUBB4B (BioGRID) [PMID 26344197]; TUBG1 (HPRD) [PMID 11082048]; TXNDC9 (IntAct/BioGRID) [PMID 26186194, 28514442, 33961781]; UBC (BioGRID) [PMID 23314748]; UBL4A (BioGRID) [PMID 23246001]; UCHL3 (BioGRID) [PMID 30559450]; UNC93B1 (IntAct) [PMID 30833792]; USH1C (IntAct/BioGRID) [PMID 27173435]; UTP3 (IntAct/BioGRID) [PMID 26186194, 28514442, 33961781]; VAV1 (IntAct/BioGRID) [PMID 31980649]; VHL (BioGRID) [PMID 21942715]; WWC1 (BioGRID) [PMID 33961781]; YAP1 (BioGRID) [PMID 31501420]; YWHAB (BioGRID) [PMID 15324660].
TUBA3C interacts with YWHAG (BioGRID) [PMID 15324660]; YWHAQ (IntAct/BioGRID/HPRD) [PMID 15324660]; YWHAZ (BioGRID) [PMID 15324660]; ZNF219 (IntAct/BioGRID) [PMID 28514442, 33961781]; ZNF24 (IntAct/BioGRID) [PMID 28514442, 33961781]; ZNF384 (IntAct/BioGRID) [PMID 26186194, 28514442, 33961781]; ZNF408 (IntAct/BioGRID) [PMID 28514442, 33961781]; ZNF416 (IntAct/BioGRID) [PMID 28514442, 33961781]; ZNF488 (BioGRID) [PMID 33961781]; ZNF610 (IntAct/BioGRID) [PMID 28514442, 33961781].